Disease: nephrotic syndrome type 5
Species: Rattus norvegicus
Database: Alliance of Genome Resources disease annotations
Description: A familial nephrotic syndrome characterized by prenatal or neonatal onset of progressive renal failure with proteinurea and edema that has material basis in homozygous or compound heterozygous mutation in the LAMB2 gene on chromosome 3p.
Identifier: DOID:0080380
Synonyms: Diffuse Renal Mesangial Sclerosis, with Ocular Abnormalities; nephrotic syndrome type 5, with or without ocular abnormalities; NPHS5
Parent terms: is a autosomal recessive disease; is a Congenital Nephrotic Syndrome with or without Ocular Abnormalities; is a Sclerosis
Evidence codes: IEA electronic annotation

Associated genes (1):
- Lamb2 (laminin subunit beta 2): implicated via orthology, IEA based on LAMB2 (Hsa)
